Therapeutic Target Database, clinical trial target

Drugs by highest clinical status
Phase 3: Ataluren (modulator)

Function: Ligand for dystroglycan. Component of the dystrophin-associated glycoprotein complex which accumulates at the neuromuscular junction (NMJ) and at a variety of synapses in the peripheral and central nervous systems and has a structural function in stabilizing the sarcolemma. Also implicated in signaling events and synaptic transmission. Anchors the extracellular matrix to the cytoskeleton via F-actin.
Synonyms: MRX85 nonsense mutant; DXS272 nonsense mutant; DXS270 nonsense mutant; DXS269 nonsense mutant; DXS268 nonsense mutant; DXS239 nonsense mutant; DXS230 nonsense mutant; DXS206 nonsense mutant; DXS164 nonsense mutant; DXS142 nonsense mutant; CMD3B nonsense mutant; BMD nonsense mutant
Gene: DMD
Target: Dystrophin nonsense mutant (DMD)
